Organism: Homo sapiens
Source: Harmonizome dataset CCLE Cell Line Gene Mutation Profiles
Set type: cell line
Association: gene-cell line associations by mutation of gene in cell line
Measurement: gene mutation by hybrid capture sequencing

Genes (73):
- CACNB2 (calcium voltage-gated channel auxiliary subunit beta 2)
- ALPK2 (alpha kinase 2)
- CDK11B (cyclin dependent kinase 11B)
- DYRK1A (dual specificity tyrosine phosphorylation regulated kinase 1A)
- ADGRG4 (adhesion G protein-coupled receptor G4)
- EPS15 (epidermal growth factor receptor pathway substrate 15)
- NPM1 (nucleophosmin 1)
- PAX3 (paired box 3)
- SLC6A8 (solute carrier family 6 member 8)
- CTBP2 (C-terminal binding protein 2)
- TTBK1 (tau tubulin kinase 1)
- CEP43 (centrosomal protein 43)
- CXCL12 (C-X-C motif chemokine ligand 12)
- TRIM33 (tripartite motif containing 33)
- RPS6KL1 (ribosomal protein S6 kinase like 1)
- VEGFC (vascular endothelial growth factor C)
- TMEM123 (transmembrane protein 123)
- LIFR (LIF receptor subunit alpha)
- GLYAT (glycine-N-acyltransferase)
- ITPR2 (inositol 1,4,5-trisphosphate receptor type 2)
- FCRL4 (Fc receptor like 4)
- CSMD3 (CUB and Sushi multiple domains 3)
- RAF1 (Raf-1 proto-oncogene, serine/threonine kinase)
- PRKDC (protein kinase, DNA-activated, catalytic subunit)
- TOP2A (DNA topoisomerase II alpha)
- CHRNA3 (cholinergic receptor nicotinic alpha 3 subunit)
- MARK3 (microtubule affinity regulating kinase 3)
- GMPS (guanosine monophosphate synthase)
- MECOM (MDS1 and EVI1 complex locus)
- HNF1A (HNF1 homeobox A)
- STK24 (serine/threonine kinase 24)
- NEK3 (NIMA related kinase 3)
- TOX3 (TOX high mobility group box family member 3)
- THBS3 (thrombospondin 3)
- ADAM28 (ADAM metallopeptidase domain 28)
- STK39 (serine/threonine kinase 39)
- CASP4 (caspase 4)
- ETV1 (ETS variant transcription factor 1)
- CLTCL1 (clathrin heavy chain like 1)
- AKAP12 (A-kinase anchoring protein 12)
- PRKD3 (protein kinase D3)
- TP53 (tumor protein p53)
- NDE1 (nudE neurodevelopment protein 1)
- GRIA3 (glutamate ionotropic receptor AMPA type subunit 3)
- PIK3C2G (phosphatidylinositol-4-phosphate 3-kinase catalytic subunit type 2 gamma)
- BIRC5 (baculoviral IAP repeat containing 5)
- MAML3 (mastermind like transcriptional coactivator 3)
- PAX5 (paired box 5)
- FLI1 (Fli-1 proto-oncogene, ETS transcription factor)
- NCAM1 (neural cell adhesion molecule 1)
- AIFM3 (AIF family member 3)
- CNTN6 (contactin 6)
- NR1H2 (nuclear receptor subfamily 1 group H member 2)
- CAMK2A (calcium/calmodulin dependent protein kinase II alpha)
- KLK7 (kallikrein related peptidase 7)
- TRPM8 (transient receptor potential cation channel subfamily M member 8)
- GUCY2C (guanylate cyclase 2C)
- TLK1 (tousled like kinase 1)
- AURKC (aurora kinase C)
- BCL3 (BCL3 transcription coactivator)
- NFIA (nuclear factor I A)
- RECQL4 (RecQ like helicase 4)
- KMT2C (lysine methyltransferase 2C)
- AAK1 (AP2 associated kinase 1)
- ALS2 (alsin Rho guanine nucleotide exchange factor ALS2)
- HIF1A (hypoxia inducible factor 1 subunit alpha)
- TIE1 (tyrosine kinase with immunoglobulin like and EGF like domains 1)
- ILK (integrin linked kinase)
- MAP3K1 (mitogen-activated protein kinase kinase kinase 1)
- OBSCN (obscurin, cytoskeletal calmodulin and titin-interacting RhoGEF)
- MYH10 (myosin heavy chain 10)
- PRKAA2 (protein kinase AMP-activated catalytic subunit alpha 2)
- FN1 (fibronectin 1)

Gene set: CAOV4
disease: adenocarcinoma (ovary primary) (Cell Line Ontology, CLO_0002196)
